Gene list: Orbital area, ventrolateral part
Species: Mus musculus (genes given as human orthologs)
Database: Harmonizome dataset Allen Brain Atlas Adult Mouse Brain Tissue Gene Expression Profiles
Set type: tissue
Association: gene-tissue associations by differential expression of gene across tissues
Measurement: gene expression by in situ hybridization

High expression (749):
SLC5A8, DUSP23, GDF5, RPL7L1, KIAA1549L, UBE2E1, TRPV2, SPRED3, TAS2R31, ACYP1, LLPH, OR10A2, CDKN2A, TMPRSS15, TAS2R10, TRIM6, LAS1L, SRA1, CHIC2, ADAM33, ATP23, TYROBP, NCAPG2, CDH10, FABP1,
AFAP1L1, POF1B, CCL1, ERICH1, USP12, TNFRSF8, GNGT1, ZNF286A, NEIL2, UBQLN4, USP42, HIVEP1, GATA1, ZBTB39, KBTBD12, ASAP2, NHLRC3, CFAP90, TMEM40, KCNK4, IMP4, CLEC10A, C5orf46, ETF1, DPP4,
DNMT3L, CNGA1, PKP4, GOLGA4, PPP1R21, KRT1, RAB33A, GK, ALAS2, CLDN4, RORC, KRT36, OR2T6, ATAD2, KEL, ADGRL1, HMCN1, TERB1, SCHIP1, CIAO2A, CAMK1, MAP3K10, VGLL2, PBK, SERPINB7,
ASAP1, NEUROG3, ZBTB43, GPR3, FRMD6, CCT6B, OR6K2, RBPMS, GRAMD2A, KRTAP15-1, QRFPR, BRK1, CD300C, NEUROG2, TKTL1, RNF169, NEDD1, TADA3, NUDT7, AMBP, OAS2, CLEC7A, FBXO4, CYP2C9, CHMP6,
TSTD2, IL36B, UMOD, SIRPB1, TDRD5, CASP16P, PUM1, OR4K2, RAB44, ABCA12, AHR, SV2B, DUSP7, PRDM1, SEPHS1, ADRA1A, CPSF4L, GEMIN6, SERPINB2, LRFN3, NMB, CCDC73, DSC1, UPF3B, TGM6,
KIAA0040, RFC2, SIM1, ANGPTL4, INAVA, ELP4, SMIM7, FTH1, HERC4, PIP4K2C, SCUBE1, TBC1D32, SH2D4A, AQR, CDKN3, MYO1G, LYPD5, GMPR, SPRY2, AIPL1, TRMT1L, CTBS, SAPCD2, KCNB2, ABCB11,
CYCS, METTL5, TRIP13, RYR2, FRZB, CCNYL1, CD300LD, OR2V2, SNAPC2, NCAM2, TMEM107, TPH1, ASB10, CYTIP, UGT2A1, TNNC1, MED9, ZFYVE21, JPT1, IL5RA, NLRP9, SPIN1, TATDN3, SPATA25, OR7C1,
DNM2, AK9, CAPG, GBP3, PDSS2, S1PR3, PIN1, TRPM1, SEL1L, ANKRD17, OR4K1, EFCC1, TFPI2, ZDHHC1, ATR, SNW1, SERPINA5, LRIT1, TUBAL3, ZNF287, ZKSCAN5, TCEANC, CCDC175, CARNMT1, NPY,
PPP3CC, LMLN, TNPO2, AKAP7, GKN2, SPIC, FIGLA, EXOC3L4, PHRF1, MYCBP, OR10V1, TMEM63C, ADRB1, CR2, OIP5, FPR2, FTMT, CES5A, BARD1, HPSE, STX11, MYH13, TMEM50A, CRABP1, GAPDH,
CCDC185, CEACAM19, KCNV1, BRINP2, MAGEB1, TNKS2, PCDHB5, OR1L6, PRPS1L1, EOMES, SUSD5, KPNA7, FER1L5, SLC51B, WDR17, PCDH10, BBS5, NFE2L1, CACFD1, SIX6, C8G, MCM9, DPYS, IL1RN, NPHP1,
SAG, KIF20A, SELENOV, TMEM52, SLC6A19, RNF133, CXCR3, RTP1, GSTM1, SLC22A16, TTPAL, LOC100505767, FLJ22184, UGT2B17, GULP1, PRRT4, HOXA6, MYOCD, SPATA22, TMEM181, CACNA1S, PRMT6, CDHR1, LBR, NDUFAF8,
TRIM23, PCLO, SLC9A9, NT5C3A, UBE2U, MADD, DCLRE1B, JAKMIP2, BLOC1S3, DPEP2, SLITRK1, RAPSN, SLC11A1, PRR15L, TSPAN5, GKN1, PAK1, FBLN2, CSNK1A1, EVI5, SLC9B1, MEIOB, OR56A4, VAMP5, PDE8A,
RHOF, RSPO1, GNG4, MDH1B, TMEM54, POT1, CLCF1, OXGR1, GDPD4, GXYLT1, LOXL4, SACK1E, CALR, CDKN1A, C4orf36, TMEM202, MFSD2B, R3HDM2, FCRL5, OGA, RIPK2, SMPX, SRD5A2, USP43, TJP1,
TPR, CENPE, TLR2, TTYH1, P3H2, PRSS45P, TAF12, DUSP14, OR56A3, TXNDC17, MTR, ZNF655, GABRR1, KIF21B, CDK13, CHD5, LRRC30, DPY19L1, EFNA4, MEI4, BTBD16, TSSK1B, MECP2, CD22, MGME1,
IKZF4, CD84, ITGAV, NQO1, OOSP2, OR1D2, FAM234B, UBN1, NEK8, ADAD2, KNG1, MMP21, SLFN12L, UBTD2, KCNH6, IL5, SLC7A7, ARSI, CEP170, ARL14, ZNF780B, EEF1AKMT2, PPARA, FHOD3, MSLN,
PNPLA5, KANK3, CCL5, VPS50, TRIM45, COX15, ZNF14, DHX35, ENTPD8, SORCS3, WDR38, LIPT1, TEX35, PCSK2, TMEM231, H1-3, ARPP19, NUDT4, SCGB1A1, TMC2, LYPLAL1, IFITM5, GRIA3, NXPE4, GRB2,
GADL1, DLGAP2, NCF4, SH3GLB2, NDC80, SLC13A2, CLNK, CHAC2, FXYD5, GCNT1, TPI1, OVCH2, CDK11A, FAM162B, NOL4L, FAM229B, MS4A2, TM4SF5, SCP2D1, COQ10B, HERC3, SH3BGRL3, CHIT1, KCTD13, HEXD,
CABP2, DACT2, SLC39A10, PLPP5, TMED9, PEMT, STARD8, C14orf119, ECD, SOX4, SNUPN, OR1Q1, NCF1, HIVEP3, THBS1, ZBED5, ETFBKMT, TADA2A, RASA2, LPCAT1, PUS3, ARMCX3, SLC16A8, MTHFD2L, SLC22A14,
PLA2G1B, SOX17, ITGB6, MAP6, PROM1, IL15RA, MAGI2, CCDC88A, DHX9, RNF216, TIMM23, TMEM151A, NOTO, CEP295, B3GAT1, SLX9, CCDC17, CLCN3, RALGPS1, ARRDC5, NOL4, ERI1, FREM2, BICDL2, H3C15,
FBXL7, RIOX1, PSME4, USP44, SLC35F2, CDH12, BEST1, C9orf43, CYB5A, DMRTA1, FABP6, ASB12, DOC2A, GOLGA7B, PRP4K, FAM171A1, MED13L, SART1, BMP2K, SCGB3A1, OR52L1, WASF1, SETDB2, SMC4, TEPSIN,
CYFIP2, RAB12, OLFM2, FZD10, ZNF524, GCDH, PTN, METTL27, SREBF2, IRF2BPL, HSPG2, GIPC2, UBE2E2, SLC2A6, MARVELD2, LRP4, AIMP1, SLC16A7, TAAR6, ALG10, MYOM2, IL4I1, MAPK11, LACTB2, CCDC57,
FOXA3, MYOT, MARCHF10, GIPC1, C6orf163, PMS2, SLC6A14, PSRC1, PPME1, FGF4, OTOP2, GNRH1, DHRS4, NOXA1, ANKRD1, ADCY2, BDP1, KNTC1, TMEM215, ELAPOR2, FCHO1, GNAI1, KIF11, EVC2, PAMR1,
PRSS27, ACVR1B, ACTL6A, RRAGD, SEC61B, PIGW, OR10S1, LOC152586, KCTD17, PPIC, SIM2, NAT8B, CD2BP2, EGR1, STON2, FGF16, DPPA2, CHST14, CYP21A2, PACS1, FMN2, RB1CC1, IFT74, OR4K5, SLC12A1,
MRAS, CLEC4A, CEP89, CACNG3, KCNU1, COX7A1, OTUB2, CAMSAP2, SNTG2, C2orf80, CCDC80, CDK2AP2, CRY1, PRND, SLFNL1, FANCD2, CNRIP1, DUSP6, SCGB3A2, S100A6, HS1BP3, STXBP4, GPR19, OTOP1, FBXO48,
NASP, TUSC2, FILIP1L, ZNF800, TTC9B, C1QTNF6, LIG4, CASK, SELP, GPR158, OR4D6, CACNA1D, ORC4, SMARCAD1, PFN4, C11orf52, DHX38, TPPP, TBC1D21, RGS20, POFUT3, ZNF668, C9orf152, GP6, OSTM1,
LGR6, SPNS3, ORAI1, QRICH1, CALCRL, FUBP3, DOCK2, MST1, IFT54, BUB1B, MEIOC, BRAF, GUF1, PCDHGA6, PPP3R2, UBE2D3, PEX26, WNT2, NINJ2, SLC1A7, ADAP1, CIMIP4, FIRRM, ADAM20, FAM117B,
RO60, NANOS1, EPOP, APOBEC4, RAB3D, LMTK2, BABAM2, RAD51C, PTGES, PRICKLE1, CYP3A7, TRIM21, TUT4, SRR, LRRC10B, SLC38A11, NEB, OR1B1, KLF10, LINGO1, PTPN21, GHDC, LRRC4C, PKN1, SMOC2,
STRBP, USP51, SI, TP63, STMN2, ZDHHC19, ATP6V0D1, S100A4, HEPHL1, ZDHHC16, GATAD2B, OPA1, USP13, CBL, MRPL16, SAXO1, LRRC55, DACT1, MFN2, CCDC124, ACOT4, ADNP, PCDHGA7, ZNF43, BORCS8,
ZDHHC11, PLCB1, TERB2, OR52B2, THRB, RNF7, CHRM3, C1orf162, GPR156, RSBN1L, FANCB, SLC6A2, CTU1, PRRG1, SNX18, TGFBR2, MAP2K2, TECRL, MTRFR, CEP57L1, PCDHGC5, CSGALNACT1, MYBPHL, POLD3, UBE2M,
CIMIP5, VIPR1, HLTF, NHLH1, SH2D4B, RHOH, EIF3C, RAD17, BCL2L13, TNF, PCDHGA11, B4GALT2, STRA13, MPHOSPH9, SULT2B1, DUSP2, ACOT1, RAB8B, C1QTNF3, C16orf78, OSBPL8, RASAL2, BTBD10, MSL3

Low expression (824):
MAGEE2, NAT8, ORC3, PKHD1, SLC43A1, FSHB, AGPAT2, NUAK2, YARS1, VPREB3, HOXA9, FOXO4, LOC100130301, FBN2, LY6D, CIAO1, RHOD, PLAAT3, DMC1, TAAR9, WASHC4, ZCWPW2, AGMAT, NDST2, OR4D5,
ENGASE, NXPE2, PYCR3, PNPLA2, FBN1, BMP15, RCAN3, GOSR1, ELMOD3, NCR1, SLC2A5, SLC23A1, HPN, GTF2H4, C2CD2, BET1L, CYP26A1, TAS1R1, CPB1, NRM, ELOVL1, PHF20, ZNF35, EFHD1, EPHA1,
LAD1, POU2F1, POMC, HGD, CCND3, ARHGEF40, TMEM255B, ETS1, LRRC69, BTLA, FOLR1, PPOX, DNAJC3, LPP, BTC, ENTPD3, NOP53, RGCC, SEMA3B, AMPD2, NKG7, MRPL10, ZFX, HCAR1, IGSF23,
CFAP74, NKRF, TAT, POU2AF1, ITPR2, SLC29A1, GLB1L2, ZNF521, TCIM, IL12RB1, XPO4, CARD19, PRSS42P, MEF2B, HNF4A, HK2, EPHX3, B3GALT5, LAMTOR2, LAT, TAF13, ADCY10, LFNG, TIPRL, KCTD5,
ENPP6, GALM, DIP2C, TEKT5, CLEC12A, NFKBIE, GABRA6, F10, MEPE, NHS, FBXO36, PTAFR, LY75, LIAS, PRSS58, ZIC4, HMX1, SDR16C5, OR5A1, SPINK5, EXOSC3, FASTKD4, YIPF3, MDK, PATL2,
ENKD1, MCM3, LRRC18, IL33R, EFCAB9, QTRT2, ADAMTS14, CLCN5, TAS2R4, TTC21A, CCL24, TMPRSS11A, STAT1, TMEM41A, ATAD2B, KAT2B, VDR, CDC25A, PAPPA2, LOC101928761, FNTA, CLDN2, EVA1B, HCRTR1, ODAPH,
FBXL18, PGD, AP5Z1, MYO1C, MAPK1IP1L, ABRAXAS2, DPY19L4, EVPL, COMMD8, CPED1, CDKN2D, SPTA1, DAP, KXD1, AP5S1, GSDMD, COX16, FZD4, HNF1B, DRAM1, RWDD4, OR52H1, ZNF764, PDK3, COX18,
CYP26B1, NXN, TRIM28, CA9, MRPL35, GPR108, OCSTAMP, DDX31, OR1N2, LIPE, BDKRB2, POLM, FAM111A, BTD, ACKR4, IMPG1, LIMK1, PAGR1, ST8SIA4, YIPF6, EFEMP2, RPP40, PLEKHA8, SMPDL3B, NDUFV3,
MUC5B, IL7, NSL1, REC8, UBE2D2, KCNE2, SIRAL2, IL33, THUMPD2, RABL2A, STARD10, CYTL1, VSIG10L, TEX30, TEX261, TC2N, SGK2, CCDC63, FNTB, PGM3, DNAI7, CIITA, RHOJ, LAMB2, OR13D1,
AMIGO3, BLMH, PDLIM2, TMEM208, HEMK2, RAB43, QPRT, ASTL, PRKCD, PIWIL4, DCPH1, MAP3K8, MRAP2, CD209, MED31, MITD1, MAFK, BMP4, SMIM1, MEX3A, SPINT1, ANKS6, ADGRE5, PHOSPHO2, C4orf50,
ACSM2A, COP1, HABP2, GSTM4, EPB42, ELF4, BAZ2B, COL14A1, SLC19A1, RNASEH1, ADCY7, TBC1D7, ADAM29, INO80C, PNCK, ELOVL2, FZD5, TTLL8, SYPL2, RASSF6, EPCIP, TEX47, OR7C2, PROX2, SRPRA,
PARN, VPS18, TXLNA, WNT2B, CDH3, OFD1, COPRS, CNTFR, MAP3K6, CSTB, UBXN11, A2M, EDA2R, CBFB, PAQR3, MS4A8, CHST3, ADPRHL1, IFNG, RNF115, RBL1, AK8, COA4, KATNA1, ZNF423,
FZD9, BOC, DGKQ, RAB3IL1, ANAPC4, HMX3, NKIRAS2, PCBD2, DDIAS, CFAP45, MEGF11, RBPMS2, KRT18, TRAM1L1, YWHAZ, SFXN4, SERPINI2, LRRCC1, STAT5A, NUP43, GCKR, EPHB4, FRRS1, ACY1, SLC2A4,
CFAP221, TESMIN, DAB2, PNPLA7, DPEP3, RUNX3, PTPRCAP, TIMM17B, TMEM177, MAD1L1, LIPK, FHDC1, TRAF7, CNOT2, GRTP1, TSC22D4, FGR, GABPB2, ABCA1, LDLR, CCDC178, SLC27A2, LTBP3, NUP37, FAM120B,
PCP2, DRAM2, UNC45B, MIF, MAB21L1, ZC3H12C, MICB, EFCAB11, ITPRIP, IQUB, TBX15, CMBL, GPR37, GPSM3, ALX1, SLC16A9, ZBBX, GSS, ADAMTS3, NKAIN4, ANLN, IRX2, YIF1A, MNMIP1, CCR2,
PPARD, TRAF3IP2, CYP4F22, RAP2C, UCP3, HESX1, SLC25A20, AGA, LSG1, PHF7, GARIN1B, TGM5, CRAT, GFRA4, OTX2, GRIN2D, CYREN, GRHPR, ZFP92, PRLR, NDN, ADAMTS2, WDR81, CCDC137, SUOX,
MRPS35, ZNF566, PAM16, RYR3, STEAP1, ATG10, NT5C1B, SEC16B, C5AR1, OTP, GAS1, NDUFS8, APCS, VMO1, SLC38A12, PPP1R3A, INPP4B, AAMDC, IVD, SLC7A13, LRRC39, SEPTIN14, PDCD2, RNASE13, CLIC6,
GPR18, STMN4, MED27, FREM1, CPA3, MPP4, TMEM87B, ASGR1, FAM3B, PRIMPOL, SPATA4, RPRD2, KPTN, INSL5, ECI2, VEZF1, SPAG4, C15orf61, P2RX5, PHOX2B, CPTP, DENND1B, SLC22A15, TEKT4, SPRR3,
TSPAN6, SNCG, CALU, SACK1H, IFT46, EARS2, NUPR2, ACOT12, FMO4, GGACT, ADGRG3, PGPEP1L, GPHN, ABRACL, TMBIM4, CBR1, ATP13A4, ITGB1BP1, SUN5, TARM1, RD3, CLDN1, NAT1, FGF13, TNNI3,
TMEM260, LHX1, NIT2, SYNC, FAM234A, KRT27, MYL2, FAM149A, SCNN1G, MROH7, LHFPL1, SLC26A2, GINS4, GOLIM4, RETSAT, NXT2, MSGN1, MAFG, BPIFC, SPACA7, CCR7, PPFIBP2, PTPN18, TEKT1, CTPS1,
INO80D, TAL2, HIGD1C, ADAM32, DNAAF19, C9orf85, PADI6, TSC22D1, TAB1, KLHL24, HSPB7, PRKCA, ME1, HOATZ, EPGN, CCR9, IL6ST, EMILIN3, RCL1, TIMM10B, ARHGAP28, NEK1, B3GNT5, EIF1B, NR1H3,
SRGAP1, DNPEP, UBE2R2, MTRR, PLEKHS1, BCO1, OR51A7, ALDH1A1, ETFRF1, IPO8, SLC16A14, TMEM37, ARL9, GPR33, INTS4, BKGD, ZBTB11, NIM1K, TIPARP, NME4, SLC35E4, CGNL1, PLG, PLLP, HES7,
PLOD1, TRABD, KANK2, HOXC4, PGF, EDNRA, HDHD3, PRKCZ, RSAD2, PICALM, CIMAP2, GAB2, DNAH9, DNAJB12, TSLIG1, HIGD1B, RHBDF2, CARMIL3, DUS2, AGTR2, ZUP1, ABHD14B, RMC1, KIZ, GRAMD2B,
MCRIP2, OLIG3, SSTR5, SZT2, REST, PARD3B, FAM199X, PRPF4, WFDC9, KIF9, TRIM29, RLN3, TRIQK, CENPQ, MMP8, GNB2, SPIDR, PAPLN, HAX1, SUMO3, LRAT, MSH4, RELA, ZDHHC20, REEP5,
USP25, IL1R1, PIPOX, KPLCE, CCT8, F9, CCDC34, PALM2AKAP2, CEACAM1, MKI67, PAPSS2, HTR1B, C3AR1, UBE2F, MRPL55, ITGA5, EPS8L3, CCR5, ADIPOR2, LGALS2, IRAG1, RTEL1, ANXA10, IL16, WRN,
SUSD3, OASL, HOGA1, SLC18A1, MTMR10, APEH, SMAD5, SMO, NR1I3, FBXW8, RFTN2, TRAF2, CST5, COMMD5, STRC, RBMS3, WFDC2, ALKBH3, SCARF1, CRIP3, TLX1, SVOPL, TSSK3, LZIC, NALCN,
GBP7, SPEM1, CRISP2, POU2AF3, USH2A, ZKSCAN2, FN1, SLC5A3, MRPL9, WWTR1, NINL, TMEM50B, CCDC13, RAP1GAP, P2RY2, JPT2, HTR4, TRIM59, PDCL3, PTH1R, IDO1, AIFM2, TMEM125, TMEM120B, ELL3,
HCCS, MRPL39, INPP5F, F3, POLR3G, LRRC46, CCDC158, DENND2C, CXCR6, POU2AF2, IGFALS, ENPP5, DCUN1D1, SFT2D2, PCDHB16, GJB3, SAMD4A, HJV, NCK1, PEX14, CTH, SEPHS2, MARCHF2, ZNF473, SLC39A8,
ARMH1, MKLN1, ZHX3, OMD, RGS16, DLEC1, DCXR, TEX13A, ADGRF3, CUTC, N4BP2, HDX, PGR, AMHR2, CARD9, MPI, HOXD8, ZNHIT6, NOTCH3, CSF1, NEURL2, COLGALT1, SLC35B2, HLX, BBOF1,
SLC45A3, CHD2, TMEM43, MCAT, PRODH2, PEAR1, ZZEF1, GALR1, REM1, SDSL, KIAA1614, RCHY1, SYNCRIP, CCDC70, GPN1, AVP, POFUT2, GBP4, GNB1L, TMCC2, FBXL13, LIM2, SLC24A5, ZNF750, TFCP2L1,
COL5A3, TRAF5, TNFSF14, AGMO, SLAMF1, RPS24, EXOC4, ATL3, GC, CCR4, KRT8, PMEL, LOXL2, USH1C, MED12, PLXDC1, HSD11B1, ANKRD55, SLC4A2, KLHL36, GPHA2, EIF2B2, LAMA1, POU5F1, UBQLN1,
GPAM, PCNX3, RXRB, VARS2, REN, HES3, GBE1, CYB5B, PRSS36, ZNF358, IRAK1, TNS3, FAM216B, ASB6, OXT, ZMYM4, BNC1, NFKBIB, PPARG, SLC38A4, XKR9, ALDOC, PDILT, TAAR2, NDOR1,
NAPSA, MSC, RPN2, ANGPT2, EGFL8, SPINDOC, GFM2, EFCAB7, OSBPL1A, SIAH3, H2BC10, TMC7, MORN3, FASN, PRR32, CHRM5, SMTNL2, IGSF6, CYP4A22, FMN1, ARRDC1, C1QL2, DSG2, TNFRSF12A
